Organism: Saccharomyces cerevisiae S288C
Source: Gene Ontology annotations
Aspect: biological process
Evidence codes: IBA biological aspect of ancestor; IDA direct assay; IEA electronic annotation; IMP mutant phenotype

Genes annotated directly (4):
- DMC1 (recombinase DMC1): involved in, IBA
- RAD51 (recombinase RAD51): involved in, IDA PMID:8066464; IDA PMID:9271413; IBA; IEA
- RAD57 (putative DNA-dependent ATPase RAD57): involved in, IBA
- SNF2 (SWI/SNF catalytic subunit SNF2): involved in, IMP PMID:19766565

Further genes annotated to more specific terms (2):
- HOP2 (Hop2p)
- MND1 (Mnd1p)

GO term: DNA strand invasion
The process in which the nucleoprotein complex (composed of the broken single-strand DNA and the recombinase) searches and identifies a region of homology in intact duplex DNA. The broken single-strand DNA displaces the like strand and forms Watson-Crick base pairs with its complement, forming a duplex in which each strand is from one of the two recombining DNA molecules.
Identifier: GO:0042148
Synonyms: Rad51-mediated strand invasion; strand invasion
Parent terms: is a DNA metabolic process; part of DNA recombination
Child terms with annotated genes: meiotic strand invasion (2)
